central nervous system neuron development
Sus scrofa, Gene Ontology annotations

The process whose specific outcome is the progression of a neuron whose cell body is located in the central nervous system, from initial commitment of the cell to a neuronal fate, to the fully functional differentiated neuron.

Identifier: GO:0021954
Parent terms: is a neuron development; part of central nervous system neuron differentiation
Child terms with annotated genes: forebrain neuron development (12); olfactory bulb interneuron development (4); central nervous system neuron axonogenesis (13)
Aspect: biological process
Evidence codes: IEA electronic annotation

Genes annotated directly: involved in, IEA (7):
- BRINP1 (BMP/retinoic acid inducible neural specific 1)
- GBA2 (glucosylceramidase beta 2)
- MAP2 (microtubule associated protein 2)
- NOVA2 (NOVA alternative splicing regulator 2)
- NTRK2 (neurotrophic receptor tyrosine kinase 2)
- PALS1 (protein associated with LIN7 1, MAGUK p55 family member)
- TAOK1 (TAO kinase 1)

Further genes annotated to more specific terms (28):
- RAPGEF2 (Rap guanine nucleotide exchange factor 2)
- KIFBP (kinesin family binding protein)
- SPAST (spastin)
- SEMA3E (semaphorin 3E)
- B4GALT6 (beta-1,4-galactosyltransferase 6)
- ARHGAP35 (Rho GTPase activating protein 35)
- ROBO2 (roundabout guidance receptor 2)
- PLXNA3 (plexin A3)
- OGDH (oxoglutarate dehydrogenase)
- ZMIZ1 (zinc finger MIZ-type containing 1)
- EPHA4 (EPH receptor A4)
- WNT5A (Wnt family member 5A)
- PLXNA1 (plexin A1)
- NFIB (nuclear factor I B)
- C5H12orf57 (chromosome 5 C12orf57 homolog)
- SZT2 (SZT2 subunit of KICSTOR complex)
- UQCRQ (ubiquinol-cytochrome c reductase complex III subunit VII)
- SLIT2 (slit guidance ligand 2)
- NDNF (neuron derived neurotrophic factor)
- NRP1 (neuropilin 1)
- SPTBN4 (spectrin beta, non-erythrocytic 4)
- B4GALT5 (beta-1,4-galactosyltransferase 5)
- DRAXIN (dorsal inhibitory axon guidance protein)
- ROBO1 (roundabout guidance receptor 1)
- NRP2 (neuropilin 2)
- LHX8 (LIM homeobox 8)
- PAFAH1B1 (platelet activating factor acetylhydrolase 1b regulatory subunit 1)
- SCYL2 (SCY1 like pseudokinase 2)
